Pemphigus and fogo selvagem
Homo sapiens, DisGeNET, all sources

UMLS: C0263314
Class: Disease or Syndrome

Score 0.1 to 0.3 (1):
- DSG1 (desmoglein 1)

Score below 0.1, mostly text-mined (25):
- HLA-DRB1 (major histocompatibility complex, class II, DR beta 1)
- RBM45 (RNA binding motif protein 45)
- DSG3 (desmoglein 3)
- BAX (BCL2 associated X, apoptosis regulator)
- CDC34 (cell division cycle 34, ubiquitin conjugating enzyme)
- CR1 (complement C3b/C4b receptor 1 (Knops blood group))
- CTLA4 (cytotoxic T-lymphocyte associated protein 4)
- DSPP (dentin sialophosphoprotein)
- UBE2K (ubiquitin conjugating enzyme E2 K)
- HLA-A (major histocompatibility complex, class I, A)
- HLA-C (major histocompatibility complex, class I, C)
- HSPE1 (heat shock protein family E (Hsp10) member 1)
- IL6 (interleukin 6)
- LTA (lymphotoxin alpha)
- CIITA (class II major histocompatibility complex transactivator)
- TNF (tumor necrosis factor)
- TP53 (tumor protein p53)
- TNFRSF25 (TNF receptor superfamily member 25)
- AP4B1 (adaptor related protein complex 4 subunit beta 1)
- PTPN22 (protein tyrosine phosphatase non-receptor type 22)
- UBE2S (ubiquitin conjugating enzyme E2 S)
- FOXP3 (forkhead box P3)
- RSBN1 (round spermatid basic protein 1)
- HSPE1P28 (heat shock protein family E (Hsp10) member 1 pseudogene 28)
- MYZAP (myocardial zonula adherens protein)
